# otic vesicle development

Organism: Bos taurus
Source: Gene Ontology annotations
Aspect: biological process
Evidence codes: IEA electronic annotation

The process whose specific outcome is the progression of the otic vesicle over time, from its formation to the mature structure. The otic vesicle is a transient embryonic structure formed during development of the vertebrate inner ear.

Genes annotated directly (1):
- COL2A1 (collagen type II alpha 1 chain): involved in, IEA

Identifier: GO:0071599
Parent terms: is a sensory organ development; is a tube development; is a inner ear development; is a epithelium development
